Organism: Homo sapiens
Source: Gene Ontology annotations
Aspect: cellular component
Evidence codes: EXP inferred from experiment; IBA biological aspect of ancestor; IEA electronic annotation

Genes annotated directly (3):
- IGHE: part of, IEA
- IGHM: part of, IEA
- TRAV9-1 (T cell receptor alpha variable 9-1): is active in, EXP PMID:16799335 | part of, IBA

Genes annotated directly: part of, IBA (107):
A0A0G2JRQ6, IGKV1-12, IGKV1-13, IGKV1-16, IGKV1-17, IGKV1-27, IGKV1-33, IGKV1-37, IGKV1-39, IGKV1-5, IGKV1-6, IGKV1-8, IGKV1-9, IGKV1D-12, IGKV1D-13, IGKV1D-16, IGKV1D-17, IGKV1D-33, IGKV1D-37, IGKV1D-39, IGKV1D-42, IGKV1D-43, IGKV1D-8, IGKV1OR2-108, IGKV2-24,
IGKV2-28, IGKV2-29, IGKV2-30, IGKV2-40, IGKV2D-24, IGKV2D-26, IGKV2D-28, IGKV2D-29, IGKV2D-30, IGKV2D-40, IGKV3-11, IGKV3-15, IGKV3-20, IGKV3-7, IGKV3D-11, IGKV3D-15, IGKV3D-20, IGKV3D-7, IGKV3OR2-268, IGKV4-1, IGKV5-2, IGKV6-21, IGKV6D-21, IGKV6D-41, IGLV1-36,
IGLV1-40, IGLV1-44, IGLV1-47, IGLV1-50, IGLV1-51, IGLV10-54, IGLV11-55, IGLV2-11, IGLV2-14, IGLV2-18, IGLV2-23, IGLV2-33, IGLV2-8, IGLV3-1, IGLV3-10, IGLV3-12, IGLV3-16, IGLV3-19, IGLV3-21, IGLV3-22, IGLV3-25, IGLV3-27, IGLV3-32, IGLV3-9, IGLV4-3,
IGLV4-60, IGLV4-69, IGLV5-37, IGLV5-39, IGLV5-45, IGLV5-48, IGLV5-52, IGLV6-57, IGLV7-43, IGLV7-46, IGLV8-61, IGLV9-49, TRAV14DV4, TRAV16, TRAV18, TRAV19, TRAV2, TRAV3, TRAV38-1, TRAV38-2DV8, TRAV40, TRAV8-1, TRAV8-2, TRAV8-3, TRAV8-4,
TRAV8-6, TRAV8-7, TRAV9-2, TRDV1, TRDV3, VPREB1, VPREB3

Further genes annotated to more specific terms (21):
CD79A CD79B IGHA1 IGHA2 IGHD IGHG1 IGHG2 IGHG3 IGHG4 IGKC IGLC1 IGLC2 IGLC3 IGLC6 IGLC7 IGLL1 IGLL5 JCHAIN LIME1 PIGR SYK

GO term: immunoglobulin complex
A protein complex that in its canonical form is composed of two identical immunoglobulin heavy chains and two identical immunoglobulin light chains, held together by disulfide bonds and sometimes complexed with additional proteins. An immunoglobulin complex may be embedded in the plasma membrane or present in the extracellular space, in mucosal areas or other tissues, or circulating in the blood or lymph.
Identifier: GO:0019814
Parent terms: is a protein-containing complex
Child terms with annotated genes: B cell receptor complex (6); immunoglobulin complex, circulating (12); IgG immunoglobulin complex (13); IgD immunoglobulin complex (6); IgE immunoglobulin complex (6); IgA immunoglobulin complex (10); IgM immunoglobulin complex (10)
